Organism: Homo sapiens
Source: Harmonizome dataset COMPARTMENTS Text-mining Protein Localization Evidence Scores
Set type: cellular component
Association: protein-cellular component associations from automated text-mining of biomedical literature
Measurement: association by text-mining

Genes (80):
ADGRA1 RC3H2 GABRB2 AFP PSG3 CD79A HLA-DPA1 CEMIP SNX33 TM7SF2 LBR PYM1 SUGP1 ZBTB7A CLNS1A DHCR7 TOR1A BCOR SGK3 ENTPD4 CYB5A CCN3 NOXA1 ACP3 ACHE
PRDX4 NOXO1 AFF2 EFNA2 NMS NUMBL SRSF1 IGHV1-2 CYB5R3 NOX1 SNX9 NLRP3 GRPR LMNA ARAF NOX4 FTH1 CTSE DNAH8 G6PC1 USP9X ALPG ALPL ALPP NT5E
EMD SUN1 ISG15 AKAP1 VCAM1 RDH11 ACKR5 PIN1 PREP ISG20 SRGN ENTPD5 LEMD3 SCN10A CCN1 FTL PHYH TG CLN3 CBLIF CDC25A PLA2G6 CTSB BCHE GNRHR
EPX SYNE1 TPR ADRB1 MPO

Set: nuclear envelope lumen
The region between the two lipid bilayers of the nuclear envelope; 20-40 nm wide. (Gene Ontology, GO_0005641)
